Organism: Homo sapiens
Source: Gene Ontology annotations
Aspect: biological process
Evidence codes: IDA direct assay; IMP mutant phenotype

Genes annotated directly (3):
- BMP7 (bone morphogenetic protein 7): involved in, IDA PMID:15100360
- CD44 (CD44 molecule (IN blood group)): involved in, IMP PMID:15100360
- IL1B (interleukin 1 beta): involved in, IDA PMID:15100360

GO term: monocyte aggregation
The adhesion of one monocyte to one or more other monocytes via adhesion molecules.
Identifier: GO:0070487
Synonyms: mononuclear phagocyte aggregation
Parent terms: is a leukocyte aggregation
